Organism: Candida albicans SC5314
Source: Gene Ontology annotations
Aspect: cellular component
Evidence codes: IBA biological aspect of ancestor

Genes annotated directly (1):
- CAALFM_C103050WA (uncharacterized protein): is active in, IBA

GO term: Golgi trans cisterna
The Golgi cisterna farthest from the endoplasmic reticulum; the final processing compartment through which proteins pass before exiting the Golgi apparatus; the compartment in which N-linked protein glycosylation is completed.
Identifier: GO:0000138
Parent terms: is a Golgi cisterna
